Organism: Homo sapiens
Source: Harmonizome dataset CTD Gene-Chemical Interactions
Set type: chemical
Association: gene-chemical associations by manual literature curation
Measurement: association by literature curation

Genes (40):
- AHSG (alpha 2-HS glycoprotein)
- ALDH1L2 (aldehyde dehydrogenase 1 family member L2)
- APCS (amyloid P component, serum)
- APOA1 (apolipoprotein A1)
- ATP5F1B (ATP synthase F1 subunit beta)
- BCKDHB (branched chain keto acid dehydrogenase E1 subunit beta)
- CCT5 (chaperonin containing TCP1 subunit 5)
- DBT (dihydrolipoamide branched chain transacylase E2)
- DDAH1 (dimethylarginine dimethylaminohydrolase 1)
- ECH1 (enoyl-CoA hydratase 1)
- FBP1 (fructose-bisphosphatase 1)
- FGB (fibrinogen beta chain)
- FGG (fibrinogen gamma chain)
- FKRP (fukutin related protein)
- GC (GC vitamin D binding protein)
- HAAO (3-hydroxyanthranilate 3,4-dioxygenase)
- HACL1 (2-hydroxyacyl-CoA lyase 1)
- HIBADH (3-hydroxyisobutyrate dehydrogenase)
- HPT (hypoparathyroidism)
- HSPD1 (heat shock protein family D (Hsp60) member 1)
- KHK (ketohexokinase)
- KNG1 (kininogen 1)
- KRT10 (keratin 10)
- KRT16 (keratin 16)
- KRT17 (keratin 17)
- KRT18 (keratin 18)
- KRT25 (keratin 25)
- KRT27 (keratin 27)
- MDH1 (malate dehydrogenase 1)
- PARK7 (Parkinsonism associated deglycase)
- PCCA (propionyl-CoA carboxylase subunit alpha)
- PDHB (pyruvate dehydrogenase E1 subunit beta)
- PHB1 (prohibitin 1)
- RGN (regucalcin)
- RPLP0 (ribosomal protein lateral stalk subunit P0)
- SERPINC1 (serpin family C member 1)
- SUCLG2 (succinate-CoA ligase GDP-forming subunit beta)
- TKFC (triokinase and FMN cyclase)
- UQCRC1 (ubiquinol-cytochrome c reductase core protein 1)
- VCP (valosin containing protein)

Set: chromium nitrate
Link: http://ctdbase.org/detail.go?type=chem&acc=C041167
